PD086144
Homo sapiens, Probes & Drugs

Targets (4):
- S1PR1 (sphingosine-1-phosphate receptor 1): cellular pActivity 7.36
- S1PR3 (sphingosine-1-phosphate receptor 3): cellular pActivity 7.54
- S1PR4 (sphingosine-1-phosphate receptor 4): cellular pActivity 5.91
- S1PR5 (sphingosine-1-phosphate receptor 5): cellular pActivity 6.92
